Organism: Homo sapiens
Source: DSigDB
Evidence: text mining of abstracts

Genes named with it (5):
- SLC7A1 (solute carrier family 7 member 1): PMID 20669054, 24597602, 23076168, 22114325, 20730965, 21777577
- VTRNA1-1 (vault RNA 1-1): PMID 23796768, 23796768, 24597602, 23352977, 24205061
- MPO (myeloperoxidase): PMID 22989857, 22613201, 21466670, 21534568, 20977727, 21071447
- XDH (xanthine dehydrogenase): PMID 21506887, 22279051, 21394078, 23961169, 21870939
- TYR (tyrosinase): PMID 20482617, 20482617, 22474950, 21394078, 23961169

Compound: vanillin
